ABCC5 (Homo sapiens): relations recorded in MSigDB transcription factor motif sets

ABCC5 has its expression controlled by ESRRA; FOXO4; HSF1; HSF2; LEF1; NRF1; STAT5A; STAT5B; TP53.